Organism: Homo sapiens
Source: Harmonizome dataset CTD Gene-Disease Associations
Set type: disease
Association: gene-disease associations by manual literature curation
Measurement: association by literature curation

Genes (10):
- IFNG (interferon gamma)
- SH2D1A (SH2 domain containing 1A)
- IL17A (interleukin 17A)
- FAS (Fas cell surface death receptor)
- ABCB1 (ATP binding cassette subfamily B member 1)
- CALR (calreticulin)
- BCL2 (BCL2 apoptosis regulator)
- ABCG2 (ATP binding cassette subfamily G member 2 (JR blood group))
- CASP3 (caspase 3)
- CSF1 (colony stimulating factor 1)

Gene set: Lymphoproliferative Disorders
Link: http://ctdbase.org/detail.go?type=disease&acc=MESH:D008232
